Organism: Homo sapiens
Source: Enrichr library Rummagene signatures
Set type: gene sets mined from supplementary tables of open-access papers
Resource: https://rummagene.com/

Labelled up (37):
- MDM2 (MDM2 proto-oncogene)
- CDKN1A (cyclin dependent kinase inhibitor 1A)
- REV3L (REV3 like, DNA directed polymerase zeta catalytic subunit)
- DDB2 (damage specific DNA binding protein 2)
- BCL2L1 (BCL2 like 1)
- TNFRSF10D (TNF receptor superfamily member 10d)
- CCNG1 (cyclin G1)
- DCP1B (decapping mRNA 1B)
- NTPCR (nucleoside-triphosphatase, cancer-related)
- YBX3 (Y-box binding protein 3)
- BTG2 (BTG anti-proliferation factor 2)
- BLOC1S2 (biogenesis of lysosomal organelles complex 1 subunit 2)
- TP53INP1 (tumor protein p53 inducible nuclear protein 1)
- PHLDA3 (pleckstrin homology like domain family A member 3)
- RNF19B (ring finger protein 19B)
- PLK3 (polo like kinase 3)
- ANXA4 (annexin A4)
- AEN (apoptosis enhancing nuclease)
- POLH (DNA polymerase eta)
- ZMAT3 (zinc finger matrin-type 3)
- TNFRSF10B (TNF receptor superfamily member 10b)
- SUSD6 (sushi domain containing 6)
- TNFRSF10A (TNF receptor superfamily member 10a)
- RRM2B (ribonucleotide reductase regulatory TP53 inducible subunit M2B)
- EDA2R (ectodysplasin A2 receptor)
- PPM1D (protein phosphatase, Mg2+/Mn2+ dependent 1D)
- ACER2 (alkaline ceramidase 2)
- STOM (stomatin)
- FAS (Fas cell surface death receptor)
- FBXO22 (F-box protein 22)
- OSBPL3 (oxysterol binding protein like 3)
- TRIAP1 (TP53 regulated inhibitor of apoptosis 1)
- ANKRA2 (ankyrin repeat family A member 2)
- TIGAR (TP53 induced glycolysis regulatory phosphatase)
- PTP4A1 (protein tyrosine phosphatase 4A1)
- TNFRSF10C (TNF receptor superfamily member 10c)
- BBC3 (BCL2 binding component 3)

Gene set: PMC5335570-srep43598-s5.xls-39 UP Genes In common-FDXR
Study: PMC5335570
